# sntg2

Organism: Homo sapiens
Source: Harmonizome dataset GeneRIF Biological Term Annotations
Set type: biological term
Association: gene-biological term associations from literature-supported statements describing functions of genes
Measurement: association by literature curation

syntrophin, gamma 2. This gene encodes a protein belonging to the syntrophin family. Syntrophins are cytoplasmic peripheral membrane proteins that bind to components of mechanosenstive sodium channels and the extreme carboxy-terminal domain of dystrophin and dystrophin-related proteins. The PDZ domain of this protein product interacts with a protein component of a mechanosensitive sodium channel that affects channel gating. Absence or reduction of this protein product has been associated with Duchenne muscular dystrophy. There is evidence of alternative splicing yet the full-length nature of these variants has not been described. [provided by RefSeq, Jul 2008] (NCBI Entrez Gene Database, 54221)

Genes (4):
NLGN4X SNTG2 MYT1L NLGN3
